# positive regulation of ligase activity

Organism: Homo sapiens
Source: Gene Ontology annotations
Aspect: biological process
Evidence codes: IDA direct assay; ISS sequence or structural similarity; NAS non-traceable author statement

Any process that activates or increases the frequency, rate or extent of ligase activity, the catalysis of the ligation of two substances with concomitant breaking of a diphosphate linkage, usually in a nucleoside triphosphate.

Genes annotated directly (3):
- NHEJ1 (non-homologous end joining factor 1): involved in, NAS PMID:16439205
- MID1IP1 (MID1 interacting protein 1): involved in, ISS
- XRCC4 (X-ray repair cross complementing 4): involved in, IDA PMID:9242410

Further genes annotated to more specific terms (1):
- ATPSCKMT (ATP synthase c subunit lysine N-methyltransferase)

Identifier: GO:0051351
Synonyms: ligase activator; up regulation of ligase activity; up-regulation of ligase activity; upregulation of ligase activity
Parent terms: is a positive regulation of catalytic activity
Child terms with annotated genes: positive regulation of proton-transporting ATP synthase activity, rotational mechanism (1)
